Organism: Homo sapiens
Source: Enrichr library PFOCR Pathways 2023
Set type: genes read from a pathway figure of a published paper
Resource: https://pfocr.wikipathways.org/

Genes (12):
BRD7, CGA, CUEDC2, FH, FLNB, HIF1A, HMGB2, LDHA, MDH1, OGDH, PFKFB4, PFKP

Gene list: PMC7394593 F1
Study: PMC7394593
